# Amygdala

Organism: Rattus norvegicus
Source: miEAA, miRWalk Organs mature

microRNAs (1):
- rno-miR-183-5p
